Curated Gene Ontology annotations of one organism
Evidence codes: ISS sequence or structural similarity

NADH dehydrogenase (ubiquinone) activity (molecular function, GO:0008137)
- MT-ND4L (NADH-ubiquinone oxidoreductase chain 4L): enables, ISS

mitochondrial inner membrane (cellular component, GO:0005743)
- MT-ND4L: located in, ISS
- MT-CYB (Cytochrome b): located in, ISS

respiratory chain complex I (cellular component, GO:0045271)
- MT-ND4L: part of, ISS

Organism: Vampyriscus bidens
